# negative regulation of mitochondrial translation

Organism: Rattus norvegicus
Source: Gene Ontology annotations
Aspect: biological process
Evidence codes: ISO sequence orthology

Any process that stops, prevents, or reduces the frequency, rate or extent of the chemical reactions and pathways resulting in the formation of proteins by the translation of mRNA in a mitochondrion.

Genes annotated directly (1):
- Malsu1 (mitochondrial assembly of ribosomal large subunit 1): involved in, ISO

Identifier: GO:0070130
Synonyms: negative regulation of mitochondrial protein anabolism; negative regulation of mitochondrial protein biosynthesis; negative regulation of mitochondrial protein formation; negative regulation of mitochondrial protein synthesis
Parent terms: is a negative regulation of translation; is a regulation of mitochondrial translation
Regulates: negatively regulates mitochondrial translation
